# BECKER

Organism: Homo sapiens
Source: Harmonizome dataset CCLE Cell Line Gene Mutation Profiles
Set type: cell line
Association: gene-cell line associations by mutation of gene in cell line
Measurement: gene mutation by hybrid capture sequencing

Genes (88):
BMP2K, CEP43, OR4E2, TRPS1, PIP5K1C, ETV1, PAX3, EP300, MYH1, HSP90B1, MAP3K1, STK31, PAPPA, MSN, AKAP12, EIF4E, GRIA3, ALS2, RELA, BIK, CLTCL1, KDR, MET, BCR, GSDME,
EPHA6, KLK7, LATS1, CYLD, CACNB2, VEGFC, PNCK, NCAM1, MARK1, MSH3, PDGFRA, RECQL4, ADGRG4, FMN2, NCOA3, BTG1, BTRC, MAP3K4, NPM1, PDK4, TNRC6B, CHIC2, PDE4DIP, DACH1, ROBO2,
COQ8A, CDK11B, AKAP9, NEK9, MAML3, CD40LG, MLH1, TAOK2, ALPK2, ITPR2, MAF, HNF1A, VPS13B, MAP3K14, CDK18, SPTAN1, CAD, PRKDC, TEC, ROS1, ADGRB3, TTN, ILK, OBSCN, TP53,
CSMD3, AURKC, NPR1, PGR, FLI1, ADAM17, TMEM123, HDAC6, FN1, NR1H2, RPS6KL1, PLCB2, ADAM28
